Microglial Cell Activation (GO:0001774)
Homo sapiens, Enrichr library GO Biological Process 2026

Set type: genes annotated to a Gene Ontology biological process
Resource: http://www.geneontology.org/

Genes (24):
CX3CL1, AIF1, CLU, APP, TYROBP, IL1B, C1QA, IL1RAP, FPR2, CX3CR1, GRN, AZU1, MAPT, ITGAM, IL1R1, SNCA, JAK2, C5AR1, AGER, IFNGR1, TNF, IFNG, ITGB2, TREM2
